GO term: negative regulation of Kit signaling pathway
Species: Rattus norvegicus
Database: Gene Ontology annotations
Description: Any process that stops, prevents or reduces the frequency, rate or extent of Kit signaling pathway.
Identifier: GO:1900235
Synonyms: down regulation of Kit signaling pathway; down regulation of stem cell factor receptor signaling pathway; down regulation of stem cell factor signaling pathway; down-regulation of Kit signaling pathway; down-regulation of stem cell factor receptor signaling pathway; down-regulation of stem cell factor signaling pathway
Parent terms: is a negative regulation of cytokine-mediated signaling pathway; is a regulation of Kit signaling pathway
Regulates: negatively regulates Kit signaling pathway
Aspect: biological process
Evidence codes: ISO sequence orthology

Genes annotated directly (2):
- Rabgef1 (RAB guanine nucleotide exchange factor 1): acts upstream of or within, ISO
- Sh2b3 (SH2B adaptor protein 3): involved in, ISO
